microRNA set: histone glutaryltransferase activity (GO:0106229)
Species: Homo sapiens
Database: miEAA, GO Annotations indirect mature

microRNAs (8):
- hsa-miR-17-5p
- hsa-miR-331-3p
- hsa-miR-183-5p
- hsa-miR-124-3p
- hsa-miR-615-3p
- hsa-miR-92a-3p
- hsa-miR-1-3p
- hsa-miR-19b-3p
